occipital horn syndrome
Homo sapiens, Alliance of Genome Resources disease annotations

A metal metabolism disorder characterized by hyperelastic and bruisable skin, hernias, bladder diverticula, hyperextensible joints, varicosities, abnormal copper transport, and multiple skeletal abnormalities that has material basis in X-linked recessive inheritance of mutations in ATP7A on Xq21.1. This disorder is allelic to Menkes disease.

Identifier: DOID:0111272
Synonyms: EDS9; EDS IX; Ehlers-Danlos syndrome, occipital horn type; Ehlers-Danlos syndrome type 9; Ehlers-Danlos syndrome type IX; OHS
Parent terms: is a X-linked recessive disease; is a Ehlers-Danlos syndrome; is a cutis laxa; is a metal metabolism disorder
Evidence codes: IAGP association of genotype and phenotype; IEA electronic annotation

Associated genes (2):
- ATP7B (ATPase copper transporting beta): implicated via orthology, IEA based on CCC2 (Sce)
- ATP7A (ATPase copper transporting alpha): implicated, IAGP PMID:9467005; IAGP | implicated via orthology, IEA based on CCC2 (Sce)
